Disease: cardiovascular system disease
Species: Homo sapiens
Database: Rat Genome Database disease ontology annotations
Description: A disease of anatomical entity which occurs in the blood, heart, blood vessels or the lymphatic system that passes nutrients (such as amino acids and electrolytes), gases, hormones, blood cells or lymph to and from cells in the body to help fight diseases and help stabilize body temperature and pH to maintain homeostasis.
Identifier: DOID:1287
Synonyms: cardiovascular disease; cardiovascular diseases; disease of subdivision of hemolymphoid system
Parent terms: is a disease of anatomical entity
Child terms with annotated genes: autoimmune disease of cardiovascular system (121); cardiovascular organ benign neoplasm (190); heart disease (2876); cardiovascular cancer (54); vascular disease (2851); Cardiovascular Abnormalities (1135); Cardiovascular Pregnancy Complications (4)
Further genes annotated only to more specific terms: 3771
Evidence codes: EXP inferred from experiment; HEP high-throughput expression pattern; IAGP association of genotype and phenotype; IEA electronic annotation; IEP expression pattern; IMP mutant phenotype; ISO sequence orthology; TAS traceable author statement

Genes annotated directly (182):
- HSPA1A (heat shock protein family A (Hsp70) member 1A): disease progression, IEP PMID:23321917
- MYRF: IAGP from ClinVar PMID:25741868
- AXIN2: IAGP from ClinVar PMID:21472303; IAGP from ClinVar PMID:24033266
- CR2: IAGP from ClinVar PMID:28492532
- RPL3L: IAGP from ClinVar PMID:25741868
- NPR2: IAGP from ClinVar PMID:28492532
- VWF: EXP from CTD PMID:16332659
- BICD2: IAGP from ClinVar PMID:28492532
- GRIN2B (glutamate ionotropic receptor NMDA type subunit 2B): IAGP from ClinVar; IAGP from ClinVar PMID:25741868
- MFN2: IAGP from ClinVar PMID:28492532
- NTHL1: IAGP from ClinVar PMID:25741868
- DNAH11: IAGP from ClinVar PMID:24033266
- NADK2: IAGP from ClinVar PMID:28492532
- DYNC1H1: IAGP from ClinVar PMID:28492532
- PTPN11: IAGP from ClinVar PMID:11992261; IAGP from ClinVar PMID:15001945; IAGP from ClinVar PMID:25741868
- MYLK: IAGP from ClinVar PMID:25741868
- SORT1: EXP from CTD PMID:25805502
- SGSH (N-sulfoglucosamine sulfohydrolase): IAGP from ClinVar PMID:28492532
- SCN11A: IAGP from ClinVar PMID:25741868; IAGP from ClinVar PMID:28492532
- APC: IAGP from ClinVar PMID:25741868
- FTO: sexual dimorphism, IAGP PMID:20400278
- OPA1: IAGP from ClinVar PMID:11440988
- PSMG2 (proteasome assembly chaperone 2): IAGP from ClinVar PMID:28492532
- DDAH1: susceptibility, IAGP PMID:16444868
- KDM5C: IAGP from ClinVar PMID:25741868
- XDH: treatment, IMP PMID:23192770
- STXBP1: IAGP from ClinVar PMID:20887364
- COL12A1: IAGP from ClinVar PMID:16199547; IAGP from ClinVar PMID:28492532
- SCN4A: IAGP from ClinVar PMID:1310898
- SPTAN1: IAGP from ClinVar PMID:25741868
- FGB: disease progression, IAGP PMID:18278190
- SLC2A10: IAGP from ClinVar PMID:17935213
- VCAM1: EXP from CTD PMID:16332659
- ADRB1 (adrenoceptor beta 1): EXP from CTD PMID:11436944
- GHRL: IEP PMID:20930430
- BRCA2: IAGP from ClinVar PMID:10882858; IAGP from ClinVar PMID:11927503
- GYS1: severity, IAGP PMID:17356695
- HBA1: susceptibility, HEP PMID:34774109
- KCNQ1: IAGP from ClinVar PMID:10560595; IAGP from ClinVar PMID:15466642
- CUBN: IAGP from ClinVar PMID:25741868
- RYR1: IAGP from ClinVar PMID:11873057; IAGP from ClinVar PMID:25741868
- UNG (uracil DNA glycosylase): IAGP from ClinVar PMID:17029639
- APOE (apolipoprotein E): EXP from CTD PMID:16544732; IEA from GAD PMID:15118671
- FBN2: IAGP from ClinVar PMID:24033266; IAGP from ClinVar PMID:25741868; IAGP from ClinVar PMID:28492532
- PLCG2: IAGP from ClinVar PMID:25741868
- SCN5A: IAGP from ClinVar PMID:23098067; IAGP from ClinVar PMID:24631775
- LPL: EXP from CTD PMID:16544732
- SOS1: IAGP from ClinVar PMID:25741868
- CAPN3: IAGP from ClinVar PMID:14981715
- STAT1 (signal transducer and activator of transcription 1): IAGP from ClinVar PMID:28492532
- GABRA1: IAGP from ClinVar PMID:28492532
- GPSM2: IAGP from ClinVar PMID:22578326
- COASY: IAGP from ClinVar PMID:25741868
- APOA4: IEP PMID:21569504; IEA from GAD PMID:15118671
- CD40LG: IEP PMID:17314326 | severity, IEP PMID:21303961
- FOXP1: IAGP from ClinVar; IAGP from ClinVar PMID:28492532
- GIPR (gastric inhibitory polypeptide receptor): IAGP PMID:17624916
- APOA1: IEA from GAD PMID:15118671
- CST3: EXP from CTD PMID:21356263
- MYH3 (myosin heavy chain 3): IAGP from ClinVar PMID:25741868
- MYBPC3: IAGP from ClinVar PMID:16199547
- DYNC2H1: IAGP from ClinVar PMID:23339108
- CPS1: IAGP from ClinVar PMID:21120950
- CHEK2: IAGP from ClinVar PMID:10617473
- GRK5: EXP from CTD PMID:26032411
- PRKAR1A: IAGP from ClinVar PMID:25741868
- OTOG (otogelin): IAGP from ClinVar PMID:25741868
- PIK3CD: IAGP from ClinVar PMID:28492532
- LMNA: IAGP from ClinVar PMID:10580070; IAGP from ClinVar PMID:16199547
- CYP2C19: EXP from CTD PMID:20978260
- P3H1: IAGP from ClinVar PMID:25741868
- BRAF: IAGP from ClinVar PMID:17704260
- ETFDH: IAGP from ClinVar PMID:16510302
- FBN1: IAGP from ClinVar PMID:10486319; IAGP from ClinVar PMID:15062093; IAGP from ClinVar PMID:24033266
- PON2: EXP from CTD PMID:19152805
- EDN1: EXP from CTD PMID:16332659
- AGT: EXP from CTD PMID:16544732; IEA from GAD PMID:15118671
- APOC3: EXP from CTD PMID:16544732
- CARD11: IAGP from ClinVar PMID:28492532
- ACAD9: IAGP from ClinVar PMID:20816094
- POLE: IAGP from ClinVar PMID:24033266; IAGP from ClinVar PMID:25741868; IAGP from ClinVar PMID:28492532
- MYLK2: IAGP from ClinVar PMID:25741868
- SPG7: IAGP from ClinVar PMID:21623769
- TGFBR2: IAGP from ClinVar PMID:25741868
- USF1: IAGP PMID:16699592
- WDR81: IAGP from ClinVar PMID:25741868
- ICAM1: EXP from CTD PMID:16332659
- UBR1: IAGP PMID:19006206
- YARS2: IAGP from ClinVar PMID:25741868
- GJB2: IAGP from ClinVar PMID:10376574
- GRK2: EXP from CTD PMID:26032411
- ALPK3 (alpha kinase 3): IAGP from ClinVar PMID:25741868
- KBTBD13: IAGP from ClinVar PMID:28492532
- ASXL3: IAGP from ClinVar; IAGP from ClinVar PMID:25741868
- MTHFR: EXP from CTD PMID:16958597; IAGP PMID:12187094
- MYPN: IAGP from ClinVar PMID:25741868
- TRDN: IAGP from ClinVar PMID:22422768
- BMPR1A: IAGP from ClinVar PMID:25741868
- LDB3 (LIM domain binding 3): IAGP from ClinVar PMID:25741868
- NPPB: EXP from CTD PMID:19220183
- CFH: IAGP PMID:23296223
- CHRNB2: IAGP from ClinVar PMID:26467025
- DES: IAGP from ClinVar PMID:10717012
- SLC12A2: EXP from CTD PMID:15135928
- COL3A1: IAGP from ClinVar PMID:15365990; IAGP from ClinVar PMID:17576681; IAGP from ClinVar PMID:25741868
- HBB: IAGP from ClinVar PMID:11830454
- TSC2: IAGP from ClinVar PMID:25741868
- CBS: EXP from CTD PMID:16791140
- GAA: IAGP from ClinVar PMID:18414213
- ADD1: IEA from GAD PMID:15118671
- KCNH2: IAGP from ClinVar; IAGP from ClinVar PMID:10973849; IAGP from ClinVar PMID:16414944
- PLAUR: IEP PMID:22119508
- RBM20: IAGP from ClinVar PMID:25741868
- FLNC: IAGP from ClinVar PMID:25741868
- APOB: EXP from CTD PMID:16544732; IAGP from ClinVar PMID:25741868; IEA from GAD PMID:15118671 | susceptibility, IEP PMID:27578115
- PNKP: IAGP from ClinVar PMID:17576681
- EYA4: IAGP from ClinVar PMID:25741868
- HP (haptoglobin): EXP from CTD PMID:19769483; IEP PMID:10606363
- PTGS2: EXP from CTD PMID:17518513; IMP PMID:21843325
- COL1A2: IAGP from ClinVar PMID:28492532
- TNNT2: EXP from CTD PMID:14761428; IAGP from ClinVar PMID:25741868
- IL17A: EXP from CTD PMID:29114965
- ACE: EXP from CTD PMID:11498459
- NOTCH1: IAGP from ClinVar PMID:15472075; IAGP from ClinVar PMID:25741868; IAGP from ClinVar PMID:28492532
- LAMA4: IAGP from ClinVar PMID:25741868
- COL4A1: IAGP from ClinVar PMID:17078022
- SLC22A5: IAGP from ClinVar PMID:15714519
- GPX1: EXP from CTD PMID:14573732 | susceptibility, IAGP PMID:15331559
- NEB: IAGP from ClinVar PMID:25205138
- MPO: EXP from CTD PMID:19326902; IAGP PMID:12694338
- SLC39A13: IAGP from ClinVar PMID:28492532
- ZNF469 (zinc finger protein 469): IAGP from ClinVar; IAGP from ClinVar PMID:28492532
- GSTT1: severity, IAGP PMID:15927971
- SCN2A: IAGP from ClinVar PMID:12620097; IAGP from ClinVar PMID:28379373
- COL9A1: IAGP from ClinVar PMID:28492532
- BLM: IAGP from ClinVar PMID:25741868
- NPY (neuropeptide Y): EXP from CTD PMID:9812770
- IL1RN: EXP from CTD PMID:29114965
- ENPP1: IAGP PMID:21282363
- SELE: EXP from CTD PMID:16332659
- MYH6: IAGP from ClinVar PMID:25741868; IAGP from ClinVar PMID:28492532
- DMD: IAGP from ClinVar PMID:25741868; IAGP from ClinVar PMID:28492532
- SPG11: IAGP from ClinVar PMID:18079167
- GUCY2D: IAGP from ClinVar PMID:10951519
- LPA: EXP from CTD PMID:18775538
- CCL2: EXP from CTD PMID:16332659; IEP PMID:15627719
- CETP: EXP from CTD PMID:16544732
- ANK2: IAGP from ClinVar; IAGP from ClinVar PMID:23861362; IAGP from ClinVar PMID:25650408; 1 more
- ALB: EXP from CTD PMID:8431628
- SETBP1: IAGP from ClinVar; IAGP from ClinVar PMID:28492532
- AGER (advanced glycosylation end-product specific receptor): ISO PMID:20056977 | susceptibility, IAGP PMID:12606536; IAGP PMID:20040351
- DST: IAGP from ClinVar PMID:25741868
- RYR2: IAGP from ClinVar PMID:12459180; IAGP from ClinVar PMID:23861362
- CRP: EXP from CTD PMID:12876635; TAS PMID:15735209 | susceptibility, IEP PMID:20412290
- ABCC6: IAGP from ClinVar PMID:10811882
- MSH3: IAGP from ClinVar PMID:25741868
- TLR9: IAGP PMID:20604744
- PLOD3: IAGP from ClinVar PMID:28492532
- DYRK1A: IAGP from ClinVar; IAGP from ClinVar PMID:25741868
- NOS3: EXP from CTD PMID:12947532
- PPARGC1A: susceptibility, IAGP PMID:18162502
- COL5A2: IAGP from ClinVar PMID:28492532
- LIPG: IAGP PMID:16023652
- SPATA7: IAGP from ClinVar PMID:25741868
- ALMS1 (ALMS1 centrosome and basal body associated protein): IAGP from ClinVar PMID:25741868
- PON1: EXP from CTD PMID:15169886
- COL5A1: IAGP from ClinVar; IAGP from ClinVar PMID:19344236; IAGP from ClinVar PMID:25741868; 1 more
- MED12: IAGP from ClinVar PMID:25741868; IAGP from ClinVar PMID:28492532
- CTNNA1: IAGP from ClinVar PMID:28492532
- BARD1: IAGP from ClinVar PMID:24033266
- PPARG (peroxisome proliferator activated receptor gamma): susceptibility, IAGP PMID:18417957
- TNNI3: IAGP from ClinVar PMID:12531876
- GH1: EXP from CTD PMID:17324600
- GPX3: IEP PMID:27609361 | disease progression, IEP PMID:18941641 | severity, IEP PMID:22719980 | susceptibility, IEP PMID:24819036
- MED13L: IAGP from ClinVar PMID:25741868
- ERBIN: IAGP from ClinVar PMID:28492532
- LZTS1: IAGP from ClinVar PMID:28492532
- ADIPOQ: IAGP PMID:16644713; IEP PMID:16822679; IEP PMID:17893004 | disease progression, IEP PMID:22207678
- VRK1: IAGP from ClinVar PMID:18414213
- ADRB2: IEA from GAD PMID:15118671
- CXCL10: EXP from CTD PMID:29114965
- DSP: IAGP from ClinVar PMID:25741868

Genes annotated directly: IAGP from ClinVar (14):
ADNP ASH1L ATP2B1 CSNK2A1 HNRNPU MT-ND4 MYH15 PDX1 PNPLA3 PPP2R5D PRKG1 SYNE4 TNXB TRIOBP

Shown not to apply (2):
- KIF6 (kinesin family member 6)
- AGT : no association, IAGP PMID:8523390
